Transcription factor: CCDC169-SOHLH2 (CCDC169-SOHLH2 readthrough)
Species: Homo sapiens
Database: ChEA3 tissue library, upper GI
Content: genes co-expressed with the factor in samples of this tissue

Co-expressed genes (300):
CTC-447K7.1, RP11-715F10.6, CER1, UBE2DNL, VPREB1, DRAXINP1, OR8J1, OR2W1, PATE1, RP11-708H21.1, RP11-680E19.2, RP11-627K11.5, VPREB3, CAMP, CTC-559E9.9, RP1-172I22.1, FTLP19, OR2T35, RP11-123J14.1, MKI67P1, OR51F5P, TAAR4P, TRAV8-2, CTC-550M4.1, OR14K1,
CST9LP2, KRT8P17, GCNT2P1, SLC6A6P1, RP11-421K23.1, PIGUP1, RP11-1325J9.1, CTB-147N14.4, ABCD1P3, IGLL1, SHROOM2P1, MTATP6P9, RP11-411G2.1, CABS1, CAPN11, RP11-191H23.1, RP11-78E6.1, DNM1P38, SAA3P, OR52N3P, ZNF317P1, RP11-89B16.2, RP1-319M7.2, RPS26P34, RP11-77B22.1,
GSTA7P, RP11-274J15.2, SPATA31E2P, AC025750.5, ST13P16, MTCYBP17, CDRT15L2, CTAGE16P, C1QL2, AC005357.1, RP11-361A23.2, AC073072.6, RP11-510D21.2, RP11-718B12.1, AC005034.2, RPL31P58, EPPIN-WFDC6, HSD3BP3, OR1N1, RPS15AP18, RP11-97N10.1, KB-288A10.17, OR7E157P, CTB-186H2.2, GAPDHP24,
NDUFB9P2, OR4S1, RP11-323C15.1, RP5-964H19.2, BIN2P1, RTP2, IFNL2, AL031601.5, IGHVII-51-2, GOLGA2P1, DNTT, ERVW-2, RAB42P1, OR8U1, TRBV30, RP11-474L11.3, RAB11AP2, DUSP5P2, NOC2LP2, RP11-104H15.12, AC128677.3, RP11-820K3.4, KRT18P1, RP3-343K2.4, LLPHP2,
RP11-162O12.1, OR6K3, RP11-618I10.2, NUP210P1, ELK1P1, BPIFA3, USP41P, TTLL8, RP11-265D19.8, GAPDHP50, ARPC3P5, AP1B1P2, SPAM1, OR6K6, RP11-8P13.1, AC008132.14, RARRES2P8, RP11-296C13.1, TRAV19, CFL1P8, AKIRIN1P2, RP11-525E9.1, DNM1P31, RCN1P1, RP11-715G15.2,
ISCA1P2, IFNL4, GNAT1, RP11-38O23.3, PRR13P3, RP11-344N17.6, DPRXP2, PSMA3P1, RP11-577N1.2, RP11-167N4.4, RP11-60E8.3, RP11-1174L13.2, OR51A5P, CTD-2319I12.3, ARHGAP36, RP11-56P9.4, SNRPGP13, VN2R10P, RP11-566F5.1, C2orf78, CYCSP6, OR52N5, KCNU1, CFHR2, HIGD1AP10,
MTND5P7, PRPS1P1, RP11-344L13.1, RP11-1109M24.12, RP11-56P9.8, SCGB2A2, CTD-2144E22.11, RPL23AP28, ABCD1P2, RP11-20B24.3, ACTR6P1, RP11-270L13.1, IL9RP2, AF196972.3, TRBV15, OR10G3, APOOP4, PSMC1P7, RP11-94P11.3, KRABD5P1, KRT18P66, RP11-767C6.1, RP11-56O18.1, OR4K7P, RP11-108N13.1,
RP11-467N20.6, RARRES2P3, EIF5P2, RP13-13A3.1, ZNF705G, RP11-300I6.5, RPS10P18, RESP18, DNAJA1P5, AC103564.6, NPM1P28, RP5-1189B24.1, MTCO2P17, UPK3A, KRTAP4-6, MTND5P32, RP11-313I2.10, RP11-580P21.1, POTEM, LL22NC03-80A10.11, TSEN2P1, USP17L11, CD1B, C12orf71, RP11-622J9.1,
MAGEB4, KRTAP5-3, RP11-166O4.4, RP11-126O22.9, RP11-774G5.1, MBD3L5, CTD-2014N11.2, RP11-231P20.5, ATP5PBP6, TAF9BP2, OR51A6P, CTC-280C13.1, RP11-700P18.2, OR5AK3P, SALL4P6, KB-1517D11.2, AC090018.1, NOS2P4, TRIM43, NCR2, CDCA4P1, DYNLL1P6, RP11-379K17.2, GPHA2, AC006116.14,
RP11-96J19.4, EI24P1, RP13-24G8.2, AC062016.2, BPIFA1, VN1R88P, OR7E35P, EFL1P2, AC002984.2, OR4C3, SOHLH1, MTND1P5, TRAV3, GOLGA6D, KRTAP21-1, POM121L2, GAMTP2, SEPTIN14P1, ATP5PBP7, RP11-160C18.5, SNX6P1, BX072566.1, RP11-273P3.1, MRM3P2, OR8U8,
RP11-466C23.5, ANHX, MORF4L1P5, HSPE1P16, RPL6P2, RPL5P20, RP3-428A13.1, MTCO1P39, TUBAP1, RP11-545M17.2, TRIM51DP, AC109815.2, CTA-313A17.2, RP11-350G8.4, RP5-891H21.1, IGKV1OR1-1, VN1R34P, RP11-693J15.3, AC009120.8, RP11-60C6.8, CTD-2544L4.1, PPIAP2, LHFPL7, RAB5CP2, ALDH7A1P3,
OR5J1P, RP1-223D17.1, TREML3P, ATP5MFP6, OR8A2P, GLDCP1, RP11-119F7.6, TRAV9-1, AC104389.2, AC103563.2, KRT18P26, RP11-404K5.3, LCE4A, RP11-48L13.1, RP1-81D8.4, RP11-564P9.1, RPL7P43, GPR142, MTND4P7, RP4-792G4.3, OR4G11P, CRIPTOP7, OOSP1P1, RP11-563H6.1, HNRNPH3P1
